Phenotype: abdominal 4 ventral monoscolopidial chordotonal organ vch1
Species: Drosophila melanogaster
Database: FlyBase phenotype annotations (phenotypic class, or the anatomical structure affected)
Description: Any abdominal ventral monoscolopidial chordotonal organ vch1 (FBbt:00002904) that is part of some abdominal segment 4 (FBbt:00000025).
Identifier: FBbt:00002908
Parent terms: is a abdominal ventral monoscolopidial chordotonal organ vch1; part of larval abdominal segment 4

Genes whose perturbation gives this phenotype (7):
- pnt (pointed): pnt<07825Δ78> PMID:9056779
- Ras85D (Ras oncogene at 85D): Ras85D<e2F> PMID:9056779
- spi (spitz): spi<unspecified> PMID:9056779
- drk (downstream of receptor kinase): drk<unspecified> PMID:9056779
- Egfr (Epidermal growth factor receptor): Egfr<f6> PMID:9056779
- rho (rhomboid): rho<hs.PSt> PMID:9056779; rho<6> PMID:8608867; rho<6> PMID:9056779
- Sos (Son of sevenless): Sos<unspecified> PMID:9056779
